Disease: autosomal recessive intellectual developmental disorder 79
Species: Rattus norvegicus
Database: Rat Genome Database disease ontology annotations
Description: An autosomal recessive intellectual developmental disorder that is characterized by global developmental delay apparent from infancy and that has material basis in compound heterozygous mutation in the TPR gene on chromosome 1q31.1.
Identifier: DOID:0061368
Synonyms: MRT79
Parent terms: is a autosomal recessive intellectual developmental disorder
Evidence codes: ISO sequence orthology

Genes annotated directly (1):
- Tpr (translocated promoter region, nuclear basket protein): ISO from OMIM; ISO from ClinVar PMID:25741868
